Set: Endothelial Cell Of Lymphatic vessel - Kidney
Species: Homo sapiens
Database: Enrichr library HuBMAP ASCTplusB augmented 2022
Set type: marker genes of a cell type
Resource: https://hubmapconsortium.github.io/ccf-asct-reporter/

Genes (103):
ADAM11 ALX4 ANKRD34A ARHGDIG ARHGEF15 ATP1A3 BARHL2 BEND4 BRSK2 CACNA1B CAMKV CDX2 CERS1 CHST8 CILP2 COL1A2 CSPG5 DLX1 DLX2 DLX4 DLX5 DLX6 DPF1 DPYSL5 ECSCR
EN1 EN2 EPHA8 ERG FOXB1 FOXD3 FOXF2 FOXG1 FOXN4 FZD9 GASK1B GATA4 GBX1 GFI1 GSC HAND1 HAND2 HCN2 HMX1 HOXA13 HOXC13 HOXD13 INSM1 IRS4 ISL2
JPH3 KCNC1 KCNN3 KCNQ2 LBX1 LHX2 LRFN1 MAPK8IP2 MMRN1 NKX1-2 NKX2-1 NKX2-2 NKX2-5 NKX2-8 NKX3-2 NKX6-1 NPAS1 NPTX1 OLIG2 PAX3 PDGFRA PDX1 POU3F2 POU4F1 PPFIA3
PRDM13 PROX1 PRRT4 RADIL RASGEF1C REEP2 RHBDL3 RIMS4 RPRML SCN5A SEPTIN3 SLC10A4 SMOC1 SNCB SOX2 SP9 SYT3 TBX1 TP73 TWIST2 VAX1 VAX2 WNT10B WNT3A ZDHHC22
ZIC2 ZIC5 ZNF703
